Organism: Macaca mulatta
Source: Gene Ontology annotations
Aspect: biological process
Evidence codes: IEA electronic annotation

Genes annotated directly (2):
- CDK3 (cyclin dependent kinase 3): involved in, IEA
- CCNC (cyclin C): involved in, IEA

GO term: G0 to G1 transition
The mitotic cell cycle phase transition whose occurrence commits the cell from the G0 quiescent state to the G1 phase. Under certain conditions, cells exit the cell cycle during G1 and remain in the G0 state as nongrowing, non-dividing (quiescent) cells. Appropriate stimulation of such cells induces them to return to G1 and resume growth and division. The G0 to G1 transition is accompanied by many changes in the program of gene expression.
Identifier: GO:0045023
Parent terms: is a cell cycle process
